SMARCC1
Homo sapiens, Harmonizome dataset MSigDB Cancer Gene Co-expression Modules

SWI/SNF related, matrix associated, actin dependent regulator of chromatin, subfamily c, member 1. The protein encoded by this gene is a member of the SWI/SNF family of proteins, whose members display helicase and ATPase activities and which are thought to regulate transcription of certain genes by altering the chromatin structure around those genes. The encoded protein is part of the large ATP-dependent chromatin remodeling complex SNF/SWI and contains a predicted leucine zipper motif typical of many transcription factors. [provided by RefSeq, Jul 2008] (NCBI Entrez Gene Database, 6599)

Link: http://www.broadinstitute.org/gsea/msigdb/cards/GCM_SMARCC1
Set type: co-expressed gene
Association: gene-gene associations by co-expression of genes across collections of microarray samples
Measurement: gene expression by microarray or RNA-seq

Genes (37):
- ABCC1 (ATP binding cassette subfamily C member 1 (ABCC1 blood group))
- AIP (AHR interacting HSP90 co-chaperone)
- CAPRIN1 (cell cycle associated protein 1)
- DDX18 (DEAD-box helicase 18)
- DDX5 (DEAD-box helicase 5)
- DGCR6 (DiGeorge syndrome critical region gene 6)
- DHX9 (DExH-box helicase 9)
- DNTTIP2 (deoxynucleotidyltransferase terminal interacting protein 2)
- DRAP1 (DR1 associated protein 1)
- DRG2 (developmentally regulated GTP binding protein 2)
- FANCC (FA complementation group C)
- FUS (FUS DNA/RNA binding protein)
- GPER1 (G protein-coupled estrogen receptor 1)
- GRM4 (glutamate metabotropic receptor 4)
- HNRNPL (heterogeneous nuclear ribonucleoprotein L)
- KHDRBS1 (KH RNA binding domain containing, signal transduction associated 1)
- MADD (MAP kinase activating death domain)
- MAPRE1 (microtubule associated protein RP/EB family member 1)
- MAZ (MYC associated zinc finger protein)
- MIEF1 (mitochondrial elongation factor 1)
- MSN (moesin)
- PCBP1 (poly(rC) binding protein 1)
- PDE6B (phosphodiesterase 6B)
- PNN (pinin, desmosome associated protein)
- PTGES3 (prostaglandin E synthase 3)
- RENBP (renin binding protein)
- SF1 (splicing factor 1)
- SLC29A2 (solute carrier family 29 member 2)
- SMARCC1 (SWI/SNF related BAF chromatin remodeling complex subunit C1)
- SMARCD2 (SWI/SNF related BAF chromatin remodeling complex subunit D2)
- SRSF2 (serine and arginine rich splicing factor 2)
- TAF11 (TATA-box binding protein associated factor 11)
- TAF9 (TATA-box binding protein associated factor 9)
- TIMM17A (translocase of inner mitochondrial membrane 17A)
- TLK2 (tousled like kinase 2)
- TRAM1 (translocation associated membrane protein 1)
- TTF1 (transcription termination factor 1)
